Organism: Macaca mulatta
Source: Gene Ontology annotations
Aspect: cellular component
Evidence codes: IBA biological aspect of ancestor; IEA electronic annotation; ISS sequence or structural similarity

Genes annotated directly (8):
- H1-4 (H1.4 linker histone, cluster member): is active in, IBA
- TRNP1 (TMF1 regulated nuclear protein 1): colocalizes with, IEA
- H1-1 (H1.1 linker histone, cluster member): is active in, IBA | located in, IEA
- H1-5 (H1.5 linker histone, cluster member): is active in, IBA
- H1-2 (H1.2 linker histone, cluster member): is active in, IBA | located in, IEA
- PELP1 (proline, glutamate and leucine rich protein 1): located in, IEA; ISS
- H1-3 (H1.3 linker histone, cluster member): is active in, IBA | located in, IEA
- SP1 (Sp1 transcription factor): is active in, IEA

Genes annotated directly: located in, IEA (44):
H2AZ1, TRIM24, TCF3, SKIC8, EXOSC3, ELL, KLF4, UHRF1, EXOSC5, EXOSC4, H2AB3, KMT2E, BCAS3, SIRT1, SMARCA4, POLR2A, CBX2, CECR2, ESR1, POU4F2, RUVBL2, AFF4, ALKBH1, CTNNB1, ID2,
HIF1A, TBP, TCF23, TRIM28, PADI2, JUN, ICE2, ICE1, SKIC3, EXOSC10, CREB1, SETD5, CTR9, MYOD1, NR1H4, SETD1A, H1-0, RNF2, ZC3H8

GO term: euchromatin
A dispersed and relatively uncompacted form of chromatin that is in a transcription-competent conformation.
Identifier: GO:0000791
Synonyms: transcriptionally active chromatin
Parent terms: is a chromatin
